Organism: Homo sapiens
Source: DSigDB
Evidence: PubChem bioassay activity

Targets (5):
- CYP1A2 (cytochrome P450 family 1 subfamily A member 2)
- TDP1 (tyrosyl-DNA phosphodiesterase 1): Potency 12.5893 uM; Potency 14.1254 uM
- THPO (thrombopoietin): Potency 10.0 uM
- CYP2D6 (cytochrome P450 family 2 subfamily D member 6 (gene/pseudogene)): Potency 12.5893 uM
- NFKB1 (nuclear factor kappa B subunit 1): Potency 6.3096 uM

Compound: DIHYDREXIDINE
